Phenotype: viable tapered vegetative cell
Species: Schizosaccharomyces pombe
Database: PomBase single-locus phenotype annotations
Description: A cell morphology phenotype in which a vegetatively growing cell is viable, and tapers at one end to a diameter smaller than the other. The cell diameter at the narrow end is smaller than that of a wild-type cell.
Identifier: FYPO:0002110
Synonyms: viable bottle-shaped vegetative cell; viable bottle/skittle vegetative cell; viable skittle-shaped vegetative cell; viable tapered cell during vegetative growth
Parent terms: is a viable tapered cell; is a viable vegetative cell with abnormal cell shape

Genes whose perturbation gives this phenotype (7):
- mim1 (MIM complex subunit Mim1): mim1delta (deletion, microscopy) PMID:23697806
- mrpl50 (protein Mrpl50): mrpl50delta (deletion, microscopy) PMID:23697806
- mss116 (ATP-dependent RNA helicase Mss116): mss116delta (deletion, microscopy) PMID:23697806
- ndi1 (NADH dehydrogenase): ndi1delta (deletion, microscopy) PMID:23697806
- pos5 (NADH kinase Pos5): pos5delta (deletion, microscopy) PMID:23697806
- rga4 (Rho-type GTPase-activating protein Rga4): rga4deltaN (partial_amino_acid_deletion, Overexpression, microscopy) PMID:20164182; rga4+ (wild_type, Overexpression, microscopy) PMID:20164182; rga4+ (wild_type, Overexpression, microscopy) PMID:26960792
- rga6 (Rho-type GTPase-activating protein Rga6): rga6+ (wild_type, Overexpression, microscopy) PMID:26960792
